Compound: NS309
Species: Homo sapiens
Database: Probes & Drugs

Targets (5):
- KCNN3 (potassium calcium-activated channel subfamily N member 3): agonist; cellular pActivity 6.05
- KCNN4 (potassium calcium-activated channel subfamily N member 4): agonist; biochemical pActivity 8.0
- RECQL (RecQ like helicase): biochemical pActivity 5.05
- KCNN1 (potassium calcium-activated channel subfamily N member 1): agonist; cellular pActivity 6.22
- KCNN2 (potassium calcium-activated channel subfamily N member 2): agonist; biochemical pActivity 6.2; cellular pActivity 6.1
